GO term: CENP-A eviction from euchromatin
Species: Schizosaccharomyces pombe
Database: Gene Ontology annotations
Description: A chromatin remodeling process in which CENP-A is removed from euchromatin regions to prevent neocentromere formation.
Identifier: GO:0140898
Parent terms: is a chromatin remodeling
Aspect: biological process
Evidence codes: EXP inferred from experiment; IGI genetic interaction

Genes annotated directly (2):
- ccp1 (CENP-A histone disassembly chaperone Ccp1): involved in, EXP PMID:27666591
- pht1 (histone H2A.Z-like protein Pht1): involved in, IGI with ccp1 PMID:27666591
